Organism: Homo sapiens
Source: miEAA, NPInter mature

microRNAs (1):
hsa-miR-93-3p

microRNA set: ZC3H7A
